GO term: sodium:potassium:chloride symporter activity
Species: Mus musculus
Database: Gene Ontology annotations
Description: Enables the transfer of a solute or solutes from one side of a membrane to the other according to the reaction: Na+(out) + K+(out) + Cl-(out) = Na+(in) + K+(in) + Cl-(in).
Identifier: GO:0008511
Synonyms: sodium/potassium/chloride symporter activity
Parent terms: is a potassium:sodium symporter activity; is a sodium:chloride symporter activity; is a potassium:chloride symporter activity
Aspect: molecular function
Evidence codes: EXP inferred from experiment; IBA biological aspect of ancestor; IC inferred by curator; IDA direct assay; ISO sequence orthology

Genes annotated directly (3):
- Slc12a2 (solute carrier family 12, member 2): enables, IC (occurs in astrocyte of the cerebral cortex; occurs in cerebral cortex; part of cellular response to potassium ion) PMID:11940530; IBA; ISO
- Slc12a3 (solute carrier family 12, member 3): enables, IBA
- Slc12a1 (solute carrier family 12, member 1): enables, EXP PMID:11790783; IDA PMID:11790783; IDA PMID:24133122; IBA; 1 more
